# parathyroid hormone signaling pathway

Organism: Homo sapiens
Source: Rat Genome Database Pathway Ontology annotations
Evidence codes: ISO sequence orthology; TAS traceable author statement

Parathyroid hormone (PTH) signaling is important for calcium and phosphate homeostasis in bone and kidney. It acts to increase the concentration of calcium in the blood, has both anabolic and catabolic effects in the bone and regulates calcium and phosphate reabsorption in the kidney. It also plays important roles in vitamin D metabolism.

Genes annotated directly (8):
- PTH1R (parathyroid hormone 1 receptor): TAS PMID:19395963; TAS PMID:20703892; TAS PMID:21777186; 1 more
- EZR (ezrin): TAS PMID:21777186
- PTH (parathyroid hormone): TAS PMID:19395963; TAS PMID:21777186; ISO PMID:9054374
- GRK2 (G protein-coupled receptor kinase 2): TAS PMID:19395963
- NHERF2 (NHERF family PDZ scaffold protein 2): TAS PMID:21777186
- ARRB2 (arrestin beta 2): TAS PMID:20703892
- NHERF1 (NHERF family PDZ scaffold protein 1): TAS PMID:21777186
- ARRB1 (arrestin beta 1): TAS PMID:20703892

Identifier: PW:0001135
Parent terms: is a parathyroid hormone family signaling pathway; part of calcium homeostasis pathway; part of phosphate homeostasis pathway
